# amyotrophic lateral sclerosis type 6

Organism: Caenorhabditis elegans
Source: Alliance of Genome Resources disease annotations
Evidence codes: IEA electronic annotation

An amyotrophic lateral sclerosis that has material basis in mutation in the FUS gene on chromosome 16.

Associated genes (5):
- C02D5.4 (Glutathione S-transferase omega): implicated via orthology, IEA based on GstO2 (Dme)
- fust-1 (RNA-binding protein FUS): implicated via orthology, IEA based on FUS (Hsa), Fus (Mmu), caz (Dme)
- gst-44 (Glutathione S-transferase omega): implicated via orthology, IEA based on GstO2 (Dme)
- gsto-1 (Glutathione transferase omega-1): implicated via orthology, IEA based on GstO2 (Dme)
- gsto-2 (putative glutathione transferase omega-2): implicated via orthology, IEA based on GstO2 (Dme)

Identifier: DOID:0060198
Synonyms: ALS6; amyotrophic lateral sclerosis 6; amyotrophic lateral sclerosis 6, with or without frontotemporal dementia; autosomal recessive amyotrophic lateral sclerosis 6
Parent terms: is a amyotrophic lateral sclerosis; is a frontotemporal dementia
